microRNA set: membrane depolarization during action potential (GO:0086010)
Species: Rattus norvegicus
Database: miEAA, GO Annotations indirect mature

microRNAs (3):
- rno-miR-214-3p
- rno-miR-223-3p
- rno-miR-494-3p
